Set: TG(20:2n6/14:1(9Z)/20:3n6)
Species: Homo sapiens
Database: Harmonizome dataset HMDB Metabolites of Enzymes
Link: http://www.hmdb.ca/metabolites/HMDB53356
Set type: metabolite
Association: protein-metabolite associations by manual literature curation
Measurement: association by literature curation

Genes (34):
- MOGAT3 (monoacylglycerol O-acyltransferase 3)
- LIPA (lipase A, lysosomal acid type)
- PNLIP (pancreatic lipase)
- LIPC (lipase C, hepatic type)
- MTTP (microsomal triglyceride transfer protein)
- MOGAT1 (monoacylglycerol O-acyltransferase 1)
- P4HB (prolyl 4-hydroxylase subunit beta)
- PNPLA3 (patatin like domain 3, 1-acylglycerol-3-phosphate O-acyltransferase)
- APOA4 (apolipoprotein A4)
- MGLL (monoglyceride lipase)
- CPT1B (carnitine palmitoyltransferase 1B)
- LIPG (lipase G, endothelial type)
- APOA1 (apolipoprotein A1)
- DGAT1 (diacylglycerol O-acyltransferase 1)
- PLB1 (phospholipase B1)
- PNLIPRP2 (pancreatic lipase related protein 2 (gene/pseudogene))
- APOA5 (apolipoprotein A5)
- APOB (apolipoprotein B)
- CETP (cholesteryl ester transfer protein)
- SLC27A1 (solute carrier family 27 member 1)
- CD36 (CD36 molecule (CD36 blood group))
- MOGAT2 (monoacylglycerol O-acyltransferase 2)
- DGAT2 (diacylglycerol O-acyltransferase 2)
- PNPLA4 (patatin like domain 4, phospholipase and triacylglycerol lipase)
- CES1 (carboxylesterase 1)
- LIPE (lipase E, hormone sensitive type)
- CPT2 (carnitine palmitoyltransferase 2)
- CEL (carboxyl ester lipase)
- LPL (lipoprotein lipase)
- APOE (apolipoprotein E)
- PNLIPRP1 (pancreatic lipase related protein 1)
- APOC3 (apolipoprotein C3)
- CPT1A (carnitine palmitoyltransferase 1A)
- LIPF (lipase F, gastric type)
